Muller cells, Retina
Danio rerio, singleCellBase

Subtypes: Muller glia cells
Papers: Gene regulatory networks controlling vertebrate retinal regeneration | Unifying developmental programs for embryonic and postembryonic neurogenesis in the zebrafish retina
Tissue: Retina

Markers, PMID 33004674 (14):
hes1, apoeb, rlbp1a, notch1b, glula, vim, aqp4, rlbp1b, kcnj10a, glulb, glulc, apoea, notch1a, prdx6

Markers, PMID 32467236 (1):
- rlbp1a (retinaldehyde binding protein 1a)
